Compound: PD148609
Species: Homo sapiens
Database: Probes & Drugs

Targets (4):
- SMN1 (survival of motor neuron 1, telomeric): biochemical pActivity 4.7
- FTL (ferritin light chain): biochemical pActivity 5.05
- MAPT (microtubule associated protein tau): biochemical pActivity 4.85
- TP53 (tumor protein p53): biochemical pActivity 4.8
